Organism: Mus musculus
Source: Gene Ontology annotations
Aspect: molecular function
Evidence codes: IEA electronic annotation; IMP mutant phenotype; ISO sequence orthology

Genes annotated directly (4):
- Atp2a1: enables, ISO
- Atp2a3: enables, ISO; IEA
- Atp2b2: enables, IMP (occurs in epithelial cell; occurs in mammary gland) PMID:17823248
- Myh6 (myosin, heavy polypeptide 6, cardiac muscle, alpha): enables, ISO

GO term: calcium-dependent ATPase activity
Catalysis of the reaction: ATP + H2O = ADP + phosphate. This reaction requires the presence of calcium ion (Ca2+).
Identifier: GO:0030899
Parent terms: is a ATP-dependent activity
